OTOFACIOCERVICAL SYNDROME 1
Homo sapiens, DisGeNET, all sources

UMLS: C3714941
Class: Disease or Syndrome

Score 0.3 or more (1):
- EYA1 (EYA transcriptional coactivator and phosphatase 1)

Score below 0.1, mostly text-mined (15):
- BCL3 (BCL3 transcription coactivator)
- PAX1 (paired box 1)
- BDNF (brain derived neurotrophic factor)
- CBS (cystathionine beta-synthase)
- CDH1 (cadherin 1)
- EDN1 (endothelin 1)
- EDNRB (endothelin receptor type B)
- EYA4 (EYA transcriptional coactivator and phosphatase 4)
- IRF6 (interferon regulatory factor 6)
- OFC3 (orofacial cleft 3)
- PRL (prolactin)
- NECTIN2 (nectin cell adhesion molecule 2)
- TGFA (transforming growth factor alpha)
- PNRC1 (proline rich nuclear receptor coactivator 1)
- UBR1 (ubiquitin protein ligase E3 component n-recognin 1)
